chromaffin granule (GO:0042583)
Homo sapiens, miEAA, GO Annotations indirect mature

microRNAs (2):
hsa-miR-30a-5p, hsa-miR-107
